Gene set: inflammation
Species: Homo sapiens
Database: Harmonizome dataset Phosphosite Textmining Biological Term Annotations
Description: The immediate defensive reaction (by vertebrate tissue) to infection or injury caused by chemical or physical agents. The process is characterized by local vasodilation, extravasation of plasma into intercellular spaces and accumulation of white blood cells and macrophages. (Gene Ontology, GO_0006954)
Set type: biological term
Association: protein-biological term associations by occurrence of biological term in abstracts of publications describing phosphosite on protein
Measurement: association by text-mining

Genes (192):
MAP2K3, ACO1, MAPK1, STAT5A, IL6ST, NR3C1, OPRD1, ELAVL1, KDR, CASP3, NOLC1, PRKRA, ITGB2, FPR1, GP1BA, MAPK8, IRAK1, NR1H2, HNRNPL, HDAC2, STAP2, PRKCZ, NCF1, EEF2, ZC3H12A,
F3, IFNAR1, SGK1, GSK3A, CTNNB1, CRTC2, MAPKAPK2, SHC1, MAP3K7, ATF1, PTK2, MUC1, BAD, NKX3-1, STAT6, ALOX5, BANP, PDGFRB, YWHAZ, NR4A1, GRIA2, ITGA4, PAK2, RORA, CDK5,
IL33R, PTPN6, TRIM28, KIF13B, MAPK7, EZH2, TRPV1, ETS2, KCNJ3, PIP5K1C, VASP, ITGB7, ARHGDIA, MAP2K6, CAMK2A, FBXL2, APIP, HSF1, NFE2L2, TSC1, JUN, MAPK11, CCR5, NOS3, HNF4A,
EP300, GATA2, EGFR, MCAM, LIPE, TGFBR3, MARCKS, RELA, STAT5B, H3C1, LEPR, C5AR1, EIF2S1, MAP3K8, CCND1, DAB1, IKBKE, HTT, SLC10A2, STAT3, PAK1, PTK2B, CFTR, VIM, MAPK9,
MYL9, FYN, LYN, ULK1, ADAM17, TAGLN, TLR5, NR1H3, IDO1, GRIA1, PRKAA1, FOS, POLR2A, CHEK1, IKBKG, SRC, AKT1, RELB, PIK3R1, GRIN2B, HNRNPD, HAS2, SMAD2, EIF4EBP1, PXN,
ACACA, TBX21, IKBKB, CXCR4, TP53, GMFG, AGER, BEST1, RPS6KB1, PDLIM2, KCNK3, MAPK14, CEBPE, RPS6KA1, IRS1, NOS2, MYL12B, MERTK, ZBTB17, PTEN, RPS6, PTPN11, PPARG, RHOA, RPL13A,
NFKB1, CYCS, CREB1, ITGB3, GSK3B, EIF2B5, PECAM1, PGRMC1, HSPB1, BCL10, LRP6, PIAS1, ICAM1, SIK2, CASP8, JAK2, NRIP1, IL4R, PLCB3, CHUK, TRPV4, MT-CO2, MEF2C, PLCG1, SCN10A,
PRKAA2, PPM1B, CEBPB, NFKBIA, TNIP1, JAK1, PARP1, STAT1, CACNA1C, MAPK3, KRT17, INSR, BTK, TRAF3IP2, PLCG2, MTOR, ATF2
